Organism: Schizosaccharomyces pombe
Source: Gene Ontology annotations
Aspect: biological process
Evidence codes: IC inferred by curator; IMP mutant phenotype

Genes annotated directly (2):
- mam3 (cell surface adhesion protein for conjugation Mam3): involved in, IC
- map4 (agglutination protein Map4): involved in, IMP PMID:16857197

GO term: agglutination involved in conjugation with cellular fusion
The aggregation or adhesion of compatible mating types via complementary cell-cell interactions during conjugation with cellular fusion of a unicellular organism. An example of this process is agglutination in Saccharomyces cerevisiae.
Identifier: GO:0000752
Synonyms: cell-cell adhesion during conjugation with cellular fusion; cell-cell adhesion during mating
Parent terms: is a biological process involved in intraspecies interaction between organisms; is a cell-cell adhesion in response to extracellular stimulus; part of conjugation with cellular fusion; part of response to pheromone triggering conjugation with cellular fusion
